cholesterol biosynthetic pathway
Homo sapiens, Rat Genome Database Pathway Ontology annotations

Those metabolic reactions involved in the synthesis of cholesterol, an essential sterol component of mammalian cell membrane. Cholesterol is the precursor of all steroid hormones.

Identifier: PW:0000454
Parent terms: is a steroid biosynthetic pathway; is a cholesterol metabolic pathway
Evidence codes: EXP inferred from experiment; ISO sequence orthology; TAS traceable author statement

Genes annotated directly (18):
- ACAT2 (acetyl-CoA acetyltransferase 2): EXP from SMPDB; TAS PMID:16876788
- CYP51A1 (cytochrome P450 family 51 subfamily A member 1): EXP from SMPDB; TAS PMID:12668600; TAS PMID:16876788; 1 more
- DHCR24 (24-dehydrocholesterol reductase): EXP from SMPDB; TAS PMID:12668600; TAS PMID:16876788
- DHCR7 (7-dehydrocholesterol reductase): TAS PMID:12668600; TAS PMID:16876788; ISO PMID:9831636
- EBP (EBP cholestenol delta-isomerase): EXP from SMPDB; TAS PMID:12668600; TAS PMID:16876788
- FDFT1 (farnesyl-diphosphate farnesyltransferase 1): EXP from SMPDB; TAS PMID:16876788; ISO PMID:16440058
- FDPS (farnesyl diphosphate synthase): EXP from SMPDB; TAS PMID:16876788
- HMGCR (3-hydroxy-3-methylglutaryl-CoA reductase): EXP from SMPDB; TAS PMID:16876788
- HMGCS1 (3-hydroxy-3-methylglutaryl-CoA synthase 1): EXP from SMPDB; TAS PMID:16876788
- IDI1 (isopentenyl-diphosphate delta isomerase 1): EXP from SMPDB; TAS PMID:16876788
- LBR (lamin B receptor): TAS PMID:12668600; TAS PMID:16876788
- LSS (lanosterol synthase): EXP from SMPDB; TAS PMID:16876788; ISO PMID:1429550; 1 more
- MVD (mevalonate diphosphate decarboxylase): EXP from SMPDB; TAS PMID:16876788
- MVK (mevalonate kinase): EXP from SMPDB; TAS PMID:16876788
- NSDHL (NAD(P) dependent 3-beta-hydroxysteroid dehydrogenase NSDHL): EXP from SMPDB; TAS PMID:12668600; TAS PMID:16876788
- PMVK (phosphomevalonate kinase): EXP from SMPDB; TAS PMID:16876788
- SC5D (sterol-C5-desaturase): EXP from SMPDB; TAS PMID:12668600; TAS PMID:16876788; 1 more
- SQLE (squalene epoxidase): EXP from SMPDB; TAS PMID:16876788

Genes annotated directly: EXP from SMPDB (6):
- GGPS1 (geranylgeranyl diphosphate synthase 1)
- HSD17B7 (hydroxysteroid 17-beta dehydrogenase 7)
- LIPA (lipase A, lysosomal acid type)
- MSMO1 (methylsterol monooxygenase 1)
- SOAT1 (sterol O-acyltransferase 1)
- TM7SF2 (transmembrane 7 superfamily member 2)
